# ubiquitin recycling

Organism: Xenopus tropicalis
Source: Gene Ontology annotations
Aspect: biological process
Evidence codes: IBA biological aspect of ancestor

Any process involved in the maintenance of an internal steady state of ubiquitin monomers and free ubiquitin chains at the level of the cell by recycling ubiquitin from proteasome-bound ubiquitinated intermediates.

Genes annotated directly: involved in, IBA (5):
- LOC100496047 (F-box/WD repeat-containing protein 7)
- LOC105947157 (F-box/WD repeat-containing protein 7-like)
- LOC101734255 (F-box/WD repeat-containing protein 7)
- plaa (phospholipase A2-activating protein)
- fbxw7 (F-box and WD repeat domain containing 7)

Further genes annotated to more specific terms (1):
- ube2s (ubiquitin conjugating enzyme E2 S)

Identifier: GO:0010992
Parent terms: is a cellular homeostasis
Child terms with annotated genes: free ubiquitin chain polymerization (1)
